Organism: Homo sapiens
Source: miEAA, miRTarBase mature

microRNAs (7):
hsa-miR-1-3p, hsa-miR-15a-5p, hsa-miR-26b-5p, hsa-miR-16-5p, hsa-miR-378a-3p, hsa-miR-195-5p, hsa-miR-15b-5p

microRNA set: STXBP3
